# curly tail

Organism: Mus musculus
Source: Mouse Genome Informatics, Mammalian Phenotype annotations of single-gene genotypes

a loop or corkscrew-like curl in the tail

Genes whose perturbation gives this phenotype (84):
- Grhl2 (grainyhead like transcription factor 2): Grhl2<Gt(E115B04)Wrst>/Grhl2<Gt(E115B04)Wrst> PMID:20978075; Grhl2<Gt(RRU622)Byg>/Grhl2<Gt(RRU622)Byg> PMID:20978075
- Pglt: Pglt/Pglt; Pglt/Pglt<+>
- Sestd1 (SEC14 and spectrin domains 1): Sestd1<tm1.1Bnrc>/Sestd1<tm1.1Bnrc> PMID:23696638
- Bmper (BMP-binding endothelial regulator): Bmper<tm1Ysas>/Bmper<tm1Ysas> PMID:17035289; Bmper<tm2Ysas>/Bmper<tm2Ysas> PMID:17035289
- Scrib (scribbled planar cell polarity): Scrib<Crc>/Scrib<+> PMID:10862153; Scrib<Crc>/Scrib<+> PMID:12112872; Scrib<tm1.2Phum>/Scrib<tm1.2Phum> PMID:21965329
- Fzd3 (frizzled class receptor 3): Fzd3<tm1Nat>/Fzd3<tm1Nat> PMID:12351730
- Dll3 (delta like canonical Notch ligand 3): Dll3<pu-2J>/Dll3<pu-2J>
- Rpl38 (ribosomal protein L38): Rpl38<Ts>/Rpl38<+>; Rpl38<Tss>/Rpl38<+> PMID:10889952
- Dync2i1 (dynein 2 intermediate chain 1): Dync2i1<Tn(pb-Act-RFP)1.1Zhu>/Dync2i1<Tn(pb-Act-RFP)1.1Zhu> PMID:37228654
- Plagl1 (pleiomorphic adenoma gene-like 1): Plagl1<tm1Jour>/Plagl1<+> PMID:17084362; Plagl1<Gt(OST181461)Lex>/Plagl1<+> PMID:20167925; Plagl1<Gt(OST181461)Lex>/Plagl1<Gt(OST181461)Lex> PMID:20167925
- b2b2153Clo: b2b2153Clo/b2b2153Clo
- Rc3h1 (RING CCCH (C3H) domains 1): Rc3h1<tm1.2Mass>/Rc3h1<tm1.2Mass> PMID:21844204; Rc3h1<m1Btlr>/Rc3h1<m1Btlr>
- Irf6 (interferon regulatory factor 6): Irf6<clft1>/Irf6<clft1> PMID:20196077
- pgtr: pgtr/pgtr
- Pedm52: Pedm52/Pedm52
- Chuk (conserved helix-loop-helix ubiquitous kinase): Chuk<tm1Ver>/Chuk<tm1Ver> PMID:10346820
- skax2: skax2/skax2 PMID:12955145
- Rgsc1590: Rgsc1590/Rgsc1590<+>
- Dsht: Dsht/Dsht<+>
- cy (crinkly tail): cy/cy PMID:536693
- Cyl (curly tail lethal): Cyl/Cyl<+>
- Cep57 (centrosomal protein 57): Cep57<em1Jvd>/Cep57<em1Jvd> PMID:30035751
- Cork: Cork/Cork<+>
- Mdfi (MyoD family inhibitor): Mdfi<tm1Krt>/Mdfi<tm1Krt> PMID:9799236
- F2r (coagulation factor II thrombin receptor): F2r<tm2Cgh>/F2r<tm2Cgh> PMID:20152175; F2r<tm1Ajc>/F2r<tm1Ajc> PMID:22952456
- Dlg1 (discs large MAGUK scaffold protein 1): Dlg1<Gt(gt1.8geo)1Ber>/Dlg1<Gt(gt1.8geo)1Ber> PMID:11238884
- m7Anu: m7Anu/m7Anu PMID:23469164
- Glce (glucuronyl C5-epimerase): Glce<tm1Jpli>/Glce<tm1Jpli> PMID:12788935
- tmgc33: tmgc33/tmgc33
- m5Sapc: m5Sapc/m5Sapc PMID:16354937
- Apaf1 (apoptotic peptidase activating factor 1): Apaf1<fog>/Apaf1<fog> PMID:9216040
- skax30: skax30/skax30
- Tas16: Tas16/?
- Tcea1 (transcription elongation factor A (SII) 1): Tcea1<tm1Skmz>/Tcea1<tm1Skmz> PMID:16581793
- Ift54 (intraflagellar transport 54): Traf3ip1<Gt(RRJ005)Byg>/Traf3ip1<Gt(RRJ005)Byg> PMID:21945076
- Themis (thymocyte selection associated): Spot/Spot<+>
- skax3: skax3/skax3 PMID:12955145
- Fat4 (FAT atypical cadherin 4): Fat4<tm1.1Hmc>/Fat4<tm1.1Hmc> PMID:18604206; Fat4<tm2Hmc>/Fat4<tm2Hmc> PMID:18604206
- Fkbp8 (FK506 binding protein 8): Fkbp8<tm1Kei>/Fkbp8<tm1Kei> PMID:18459960
- Grhl3 (grainyhead like transcription factor 3): Grhl3<ct-J>/Grhl3<ct-J>; Grhl3<ct>/Grhl3<ct-J>; Grhl3<ct-2J>/Grhl3<ct-2J>; 6 more
- Scd2 (stearoyl-Coenzyme A desaturase 2): Scd2<tm1Myz>/Scd2<tm1Myz> PMID:16118274
- skax24: skax24/skax24
- Fgf9 (fibroblast growth factor 9): Fgf9<tm1Zgwg>/Fgf9<+> PMID:28169396; Fgf9<tm1Zgwg>/Fgf9<tm1Zgwg> PMID:28169396
- Mysm1 (myb-like, SWIRM and MPN domains 1): Mysm1<tm1a(KOMP)Wtsi>/Mysm1<tm1a(KOMP)Wtsi>; Mysm1<tm1a(KOMP)Wtsi>/Mysm1<tm1a(KOMP)Wtsi> PMID:25340873
- Sox11 (SRY (sex determining region Y)-box 11): Sox11<tm1Weg>/Sox11<tm1Weg> PMID:15254231
- Zeb1 (zinc finger E-box binding homeobox 1): Zeb1<tm2Yhi>/Zeb1<tm2Yhi> PMID:9389660; Zeb1<tm1.2Mpst>/Zeb1<tm1.2Mpst> PMID:28176446
- Zic2 (zinc finger protein of the cerebellum 2): Zic2<Ku>/Zic2<+> PMID:10932191; Zic2<tm1Jaru>/Zic2<tm1Jaru> PMID:10677508; Zic2<Ku>/Zic2<+> PMID:14651926; 7 more
- Axin2 (axin 2): Axin2<em1Fstl>/Axin2<em1Fstl> PMID:28875532; Axin2<em1Fstl>/Axin2<+> PMID:28875532
- b2b2966Clo: b2b2966Clo/b2b2966Clo
- Tbx1 (T-box 1): Tbx1<tm1(Fgf8)Vite>/Tbx1<+> PMID:16696966
- e9.58a: e9.58a/e9.58a PMID:15755804
- Fgf3 (fibroblast growth factor 3): Fgf3<tm1Mrc>/Fgf3<tm1Mrc> PMID:17855431; Fgf3<tm2Mrc>/Fgf3<tm2Mrc> PMID:8223243; Fgf3<tm1.1Sms>/Fgf3<tm1.1Sms> PMID:17855431; 1 more
- vtd: vtd/vtd
- Kdm2b (lysine (K)-specific demethylase 2B): Kdm2b<tm1Nobu>/Kdm2b<tm1Nobu> PMID:21220025
- Tcf15 (transcription factor 15): Tcf15<tm1Eno>/Tcf15<tm1Eno> PMID:8955271
- Fgfr2 (fibroblast growth factor receptor 2): Fgfr2<tm1.1Dsn>/Fgfr2<tm1.1Dsn> PMID:10631169; Fgfr2<tm3Dsn>/Fgfr2<tm3Dsn> PMID:11180951
- ctl: ctl/ctl
- Rpl5 (ribosomal protein L5): Rpl5<Skax23-Jus>/Rpl5<+>
- Axd (axial defects): Axd/Axd<+> PMID:2218945; Axd/Axd<+> PMID:8421227; Axd/Axd<+> PMID:1615430; 1 more
- Cyp26a1 (cytochrome P450, family 26, subfamily a, polypeptide 1): Cyp26a1<tm1.1Ptk>/Cyp26a1<tm1.1Ptk> PMID:11157778
- Noto (notochord homeobox): Noto<tm1(cre/ERT2)Hssk>/Noto<tm1(cre/ERT2)Hssk> PMID:19720144
- cl: cl/cl
- Pax3 (paired box 3): Pax3<Sp-d>/Pax3<Sp-d> PMID:2763211; Pax3<Sp-10J>/Pax3<+>; Pax3<Sp-1Xzg>/Pax3<+> PMID:21867959; 1 more
- m8Anu: m8Anu/m8Anu PMID:23469164
- Rps7 (ribosomal protein S7): Rps7<Mtu>/Rps7<+> PMID:15384171
- Plxnb2 (plexin B2): Plxnb2<tm1Matl>/Plxnb2<tm1Matl> PMID:17409257
- Lama5 (laminin, alpha 5): Lama5<b2b2966.1Clo>/Lama5<b2b2966.1Clo>
- Traf4 (TNF receptor associated factor 4): Traf4<tm1Mrio>/Traf4<tm1Mrio> PMID:11943846
- b2b2153.2Clo: b2b2153.2Clo/b2b2153.2Clo
- Celsr1 (cadherin, EGF LAG seven-pass G-type receptor 1): Celsr1<ctb-2J>/Celsr1<ctb-2J>; Celsr1<ctb>/Celsr1<ctb>
- Pole4 (polymerase (DNA-directed), epsilon 4 (p12 subunit)): Pole4<tm1(KOMP)Vlcg>/Pole4<tm1(KOMP)Vlcg> PMID:29754823
- Aebp1 (AE binding protein 1): Aebp1<tm1Mdl>/Aebp1<tm1Mdl> PMID:11438679
- Vangl2 (VANGL planar cell polarity 2): Vangl2<ska17>/Vangl2<ska17>; Vangl2<Lp-m1Jus>/Vangl2<+> PMID:11401449; Vangl2<Lp>/Vangl2<+> PMID:20562861; 5 more
- Bmp10 (bone morphogenetic protein 10): Bmp10<b2b2711Clo>/Bmp10<b2b2711Clo>
- cycsp: cycsp/cycsp PMID:11818962
- Meox1 (mesenchyme homeobox 1): Meox1<squig>/Meox1<squig>
- T (brachyury, T-box transcription factor T): T<M1Shao>/T<+> PMID:20809182; T<tm1(cre/ERT2)Hssk>/T<+> PMID:23359409
- Porcn (porcupine O-acyltransferase): Porcn<tm1.2Lcm>/Porcn<tm1.2Lcm> PMID:25451153
- Dchs1 (dachsous cadherin related 1): Dchs1<tm1.2Irv>/Dchs1<tm1.2Irv> PMID:21303848
- Crkl (Crk like proto-oncogene, adaptor protein): Crkl<tm1d(EUCOMM)Hmgu>/Crkl<tm1d(EUCOMM)Hmgu> PMID:38696583
- Sc5d (sterol-C5-desaturase): Sc5d<N224K>/Sc5d<N224K>
- Psen1 (presenilin 1): Psen1<tm1Shn>/Psen1<tm1Shn> PMID:9160754
- Lrp6 (low density lipoprotein receptor-related protein 6): Lrp6<rs>/Lrp6<rs> PMID:15469977; Lrp6<skax26>/Lrp6<skax26>; Lrp6<skax26>/Lrp6<skax26> PMID:24203697; 1 more
- Ift140 (intraflagellar transport 140): Ift140<cauli>/Ift140<cauli> PMID:24009529

Identifier: MP:0003051
Synonyms: curled tail; loop tail; looptail; twisted tail
Parent terms: is a abnormal tail morphology
